Organism: Sus scrofa
Source: Gene Ontology annotations
Aspect: biological process
Evidence codes: IBA biological aspect of ancestor

Genes annotated directly (1):
- AASDH (aminoadipate-semialdehyde dehydrogenase): involved in, IBA

GO term: amino acid activation for nonribosomal peptide biosynthetic process
Activation of an amino acid for incorporation into a peptide by a nonribosomal process.
Identifier: GO:0043041
Parent terms: is a amino acid activation; part of nonribosomal peptide biosynthetic process
